Organism: Homo sapiens
Source: Enrichr library Rummagene signatures
Set type: gene sets mined from supplementary tables of open-access papers
Resource: https://rummagene.com/

Labelled up (16):
- FOXE3 (forkhead box E3)
- IGLON5 (IgLON family member 5)
- RNF223 (ring finger protein 223)
- OXT (oxytocin/neurophysin I prepropeptide)
- HS3ST6 (heparan sulfate-glucosamine 3-sulfotransferase 6)
- CCN5 (cellular communication network factor 5)
- TMIE (transmembrane inner ear)
- NKX2-3 (NK2 homeobox 3)
- TH (tyrosine hydroxylase)
- MYT1L (myelin transcription factor 1 like)
- FGF8 (fibroblast growth factor 8)
- MIOX (myo-inositol oxygenase)
- GFAP (glial fibrillary acidic protein)
- AQP5 (aquaporin 5)
- CDX2 (caudal type homeobox 2)
- PGLYRP2 (peptidoglycan recognition protein 2)

Set: PMC4002480-pone.0095987.pdf-1-Up-regulated
Study: PMC4002480
